Organism: Homo sapiens
Source: DisGeNET, all sources
Class: Neoplastic Process

Score 0.3 or more (3):
- VIM (vimentin)
- TGFB1 (transforming growth factor beta 1)
- ZNF667-AS1 (ZNF667 antisense RNA 1)

Score 0.1 to 0.3 (2):
ERBB2, TP53

Score below 0.1, mostly text-mined (89):
BRCA1, CDKN2A, PIK3CA, H3P10, BRAF, EGFR, KIT, KRAS, HMGA2, CD274, ALK, CLDN4, HTC2, MDM2, MME, PDGFRA, PPP2R1A, PTEN, SYP, ZEB1, DICER1, ACTB, ANG, ANGPT2, AR,
CCND1, BCL2, BRCA2, VPS51, CDK4, CLDN3, CTAG1B, CTNNB1, DYNC1H1, ATN1, EGF, ESR1, F2R, FBN1, FGFR2, GATA3, HMGA1, FOXA2, IGF1, IGF2, TACSTD2, EPCAM, MAGEA4, MET, MKI67,
MLH1, MMP2, MSH2, MYOG, NCAM1, NME1, NRAS, PCNA, PDCD1, PPP1R1A, PTPA, PTCH1, S100A1, S100B, SMARCB1, SOX9, TGFBR1, TOP1, VEGFA, XRCC2, PAX8, IFITM1, TSHZ1, EMG1, HPS5,
DCTN3, CHP1, PHB2, SATB2, SMUG1, CADM1, RACGAP1, NOX4, WT1-AS, DCDC2, MIRLET7B, MIR184, MIR200C, LOC110806263

Disease: Carcinosarcoma
UMLS: C0007140
